microRNA set: calcineurin complex (GO:0005955)
Species: Homo sapiens
Database: miEAA, GO Annotations indirect mature

microRNAs (74):
hsa-miR-20a-5p, hsa-miR-629-3p, hsa-miR-3920, hsa-miR-376a-3p, hsa-miR-5587-3p, hsa-miR-6818-5p, hsa-miR-5699-5p, hsa-miR-5692a, hsa-miR-409-3p, hsa-miR-5189-3p, hsa-miR-33a-3p, hsa-miR-29a-5p, hsa-miR-3185, hsa-miR-30a-5p, hsa-miR-9-3p, hsa-miR-3189-5p, hsa-miR-6509-3p, hsa-miR-34a-5p, hsa-miR-26b-5p, hsa-miR-656-3p, hsa-miR-3922-5p, hsa-miR-6734-3p, hsa-miR-519d-3p, hsa-miR-578, hsa-miR-548bb-3p,
hsa-miR-3163, hsa-miR-369-3p, hsa-miR-211-5p, hsa-miR-623, hsa-miR-6851-3p, hsa-miR-548h-3p, hsa-miR-93-5p, hsa-miR-1178-3p, hsa-miR-30c-5p, hsa-miR-4704-5p, hsa-miR-548d-3p, hsa-miR-6763-3p, hsa-miR-515-5p, hsa-miR-17-5p, hsa-miR-181a-5p, hsa-miR-548as-3p, hsa-miR-6769a-3p, hsa-miR-106b-5p, hsa-miR-183-5p, hsa-miR-20b-5p, hsa-miR-377-5p, hsa-miR-875-3p, hsa-miR-5006-3p, hsa-miR-145-5p, hsa-miR-30d-5p,
hsa-miR-3127-3p, hsa-miR-548ac, hsa-miR-548z, hsa-miR-30b-5p, hsa-miR-204-5p, hsa-miR-651-3p, hsa-miR-6758-3p, hsa-miR-4758-3p, hsa-miR-24-3p, hsa-miR-519e-5p, hsa-miR-335-5p, hsa-miR-6832-3p, hsa-miR-5093, hsa-miR-4707-5p, hsa-miR-532-3p, hsa-miR-655-5p, hsa-miR-4714-3p, hsa-miR-181a-2-3p, hsa-miR-340-5p, hsa-miR-4755-5p, hsa-miR-10b-5p, hsa-miR-6086, hsa-miR-6756-3p, hsa-miR-30e-5p
